Set: metaphyseal sclerosis
Species: Homo sapiens
Database: Harmonizome dataset GWASdb SNP-Phenotype Associations
Description: Abnormally increased density of metaphyseal bone. (Human Phenotype Ontology, HP_0004979)
Link: http://jjwanglab.org/gwasdb/gwasdb2/gwasdb2/go_trait/HP:0004979
Set type: phenotype
Association: gene-phenotype associations by manual GWAS curation
Measurement: genetic association by data aggregation from genome-wide association and other genetic association studies

Genes (365):
HLA-DRA, IL23R, STAT4, TSBP1, LPP, ATG16L1, NOTCH4, TNXB, BLTP1, OTUD3, ATXN2, ITGAM, HLA-DPA1, ERBB3, BAG6, TAP2, MCCD1, CARINH, HLA-F-AS1, EHMT2, CLEC16A, HLA-DMB, C2, NAA25, CD58,
NKX2-3, ETS1, CTSH, HLA-DQA2, HLA-DQB2, HLA-DRB4, IL13, EVI5, TAGAP, ZGPAT, CFB, TRAF1, TNFRSF1A, TNFSF14, AHI1, TNPO3, LACC1, BTNL2, PUS10, TNIP1, HLA-DQA1, TNFAIP3, GSDMB, CEP43, MST1,
MMEL1, BACH2, GLIS3, ANKRD55, CD86, SIRPG, IL2RA, HLA-DMA, CCR6, CD69, IFIH1, PRKD2, CYP24A1, METTL1, CDSN, PSORS1C1, POU5F1, CTLA4, CBLB, STAT3, SP140, PTPN2, TNFSF15, TCF19, SLC30A7,
KIF1B, BANK1, RNF5, BRD2, NCOA5, SPRED2, PPT2, CDKAL1, ZMIZ1, STAT2, LOC100506459, ITLN1, JAZF1, INAVA, ATXN2L, AGAP2, HORMAD2, SBNO2, DHX16, ICOSLG, AGER, TIMMDC1, MALT1, CD247, CD6,
IGF2, PHRF1, DKKL1, MAPK1, ZNF767P, SKAP2, ICOS, RNASEL, HLA-DPB1, PXK, PLEK, PVT1, ARHGAP31, CD40, CLECL1, CD226, SPATA2, MPV17L2, MERTK, C6orf15, ADAD1, SLC15A2, UBASH3A, BATF, CIMAP1B,
IL7R, CTNNA3, MLANA, ZFP90, LOC100506047, SLC44A4, IL17REL, MACIR, FAM107A, HLA-F, RPS6KB1, KCNMA1, ZBTB46, MANBA, SOX5, PRRC2A, HSPA1L, WHR1, MGAT5, EPS15L1, SKIC2, HCG22, HACE1, PRKRA, SPEF2,
LOC100294145, NELFE, SAE1, AK5, SUMF1, MSH5, MPHOSPH9, MYNN, SNHG28, TMEM39A, CLSTN2, SYK, GRB10, ARHGEF10, GPC5, PVR, ZNF433, KIF21B, VAV2, TRIM31, KANK1, MUCL3, LINC01551, ASAP1, PDZRN4,
CSMD1, LEKR1, NDFIP1, DNAJB11, RAPGEF5, RPL5, RREB1, RELN, FCRL3, NRXN1, MOG, C1GALT1, ALPK2, TRIM2, EGFL6, CHST12, PLCL2, NLRP11, CARMIL1, SLC24A3, TIAM1, TOGARAM2, TLL1, PCSK5, YWHAG,
MET, AXDND1, OPCML, TG, KPNB1, IL12A, LOC100506023, NCKAP5, GPR75-ASB3, SAMD12, VTI1A, POPDC3, POU2F3, FHIT, DDX39B, IMMP2L, HSDL1, ETV6, CDH18, PCDH7, DYSF, DIPK1A, ELMO1, ERBB4, PHACTR2,
HS6ST3, TRIM10, HDAC9, SDCBP2, NXN, TBC1D4, CLDN14, RNF213, PARD3B, TNKS, SMAD3, EFNA5, APBB1IP, MCTP2, CNDP2, GRM7, DGKQ, DPPA2, PKIA, HEMK1, RBMS3, CCHCR1, MAML3, GATC, CYFIP1,
NKAIN2, ALDH1A2, EVA1A, HSD17B2, CD300A, ZNF423, NSD1, CASK, COL27A1, SLIT3, NPHS2, DENND1A, ERG, TGFBR3, LRRC4C, PSORS1C2, ANKRD26P3, GRIK1, NRG1, GALNT17, CTNND2, STX8, E2F5, MAGEB10, TNP2,
RBFOX1, TRAPPC9, ST6GALNAC3, LOC388210, CACNA2D1, CPVL, MUC22, PTCHD1-AS, CPE, KSR2, ARHGEF12, CADM2, MUC21, SYN3, ZBTB20, CRACD, CPNE4, AACS, RIN2, BABAM2, ARHGEF3, TRIM26, ASB3, APOM, DNAAF4,
A2ML1, PLXNA2, CNTN6, ROBO2, OSBP2, NCF4, IL6, EPHA6, SFSWAP, LOC158435, RPS6KA1, ARHGAP17, PPP3CA, ZFP69, IL7, RAB3B, HNRNPLL, RRP1B, ALK, ARMC9, GFI1, AGBL1, KDM4C, TSPAN16, IRAK2,
GRIK4, GIMAP1-GIMAP5, DSCAML1, NOL10, TENM4, CENPM, AGPAT1, CHODL, RSPO2, NPAS3, C1QB, SUSD3, DOCK2, SORBS2, CADPS2, FBXO32, USP8, HPGDS, DNM3, LRRK1, UNC5B, PTGER3, CTNNA2, ICAM3, PDZD2,
CDH11, TTYH2, IL12RB2, HAPLN1, COL25A1, PAK5, TAFA1, MXD1, HDGFL3, DIAPH1, CYB5B, LOC440600, KLRB1, DSCAM, STK39
